protein-transporting ATPase activity (GO:0015450)
Mus musculus, miEAA, GO Annotations indirect mature

microRNAs (5):
- mmu-miR-1896
- mmu-miR-698-3p
- mmu-miR-369-3p
- mmu-miR-374c-5p
- mmu-miR-34b-3p
